# SSRP1

Organism: Homo sapiens
Source: Harmonizome dataset Pathway Commons Protein-Protein Interactions
Set type: interacting protein
Association: protein-protein associations from low-throughput or high-throughput protein-protein interaction data
Measurement: association by data aggregation

structure specific recognition protein 1. The protein encoded by this gene is a subunit of a heterodimer that, along with SUPT16H, forms chromatin transcriptional elongation factor FACT. FACT interacts specifically with histones H2A/H2B to effect nucleosome disassembly and transcription elongation. FACT and cisplatin-damaged DNA may be crucial to the anticancer mechanism of cisplatin. This encoded protein contains a high mobility group box which most likely constitutes the structure recognition element for cisplatin-modified DNA. This protein also functions as a co-activator of the transcriptional activator p63. An alternatively spliced transcript variant of this gene has been described, but its full-length nature is not known. [provided by RefSeq, Jul 2008] (NCBI Entrez Gene Database, 6749)

Genes (1217):
AARS1 ABCE1 ABCF1 ABL1 ABO ACADVL ACAT1 ACBD5 ACO2 ACP1 ACSL3 ACSL5 ACSM3 ACTB ACTC1 ACTG1 ACTL6A ACTN1 ACTN4 ACTR1A ACTR2 ACTR3 ADAMTSL4 ADAP1 ADD1
ADD3 AFDN AGFG1 AGPS AHNAK AIFM1 AIMP2 AIP AIRE AK2 AKR7A2 AKT1 ALDH18A1 ALDH1B1 ALDOA ALKBH2 ALYREF ANAPC10 ANKFY1 ANKHD1 ANKRD17 ANP32B ANXA1 ANXA11 ANXA2
ANXA4 ANXA6 ANXA7 AP1B1 AP2A1 AP2A2 AP2B1 AP2M1 AP2S1 AP3B1 AP3D1 AP3S1 APOE APOL2 APRT APTX ARAP1 ARCN1 ARF1 ARF3 ARF4 ARF5 ARF6 ARG1 ARHGAP1
ARHGAP8 ARHGEF4 ARHGEF7 ARID3A ARID3B ARL1 ARL2 ARL8B ARPC3 ARPC4 ASF1A ASF1B ASH2L ASNS ATAD3A ATF2 ATG13 ATP1A1 ATP5F1A ATP5F1B ATP5F1C ATP5ME ATP5PO ATP6V1B2 ATRX
ATXN2L B3GAT3 BACH1 BAZ1B BAZ2A BCAS2 BCL7C BEND3 BET1 BLVRB BMS1 BOLA2 BRIX1 BUB3 BYSL BZW1 BZW2 C19orf53 C1orf35 C1QBP C8orf33 CACYBP CAD CAMSAP3 CAND1
CAPN1 CAPNS1 CAPRIN1 CAPZA1 CAPZB CBFA2T2 CBFA2T3 CBL CBR1 CBX1 CBX3 CBX8 CCAR1 CCDC59 CCT2 CCT3 CCT4 CCT5 CCT6A CCT7 CCT8 CD2AP CD4 CD44 CD46
CD81 CD9 CDC23 CDC42 CDC42BPB CDC5L CDH1 CDK1 CDK2 CELF2 CENPA CEP55 CFL1 CHAF1A CHAMP1 CHCHD3 CHD1 CHD4 CHLSN CHMP1B CHMP2A CHMP4B CIRBP CLASP1 CLDN3
CLIC1 CLINT1 CLTA CLTC CMAS CNBP CNN2 CNOT1 CNOT12 CNOT9 COA5 COASY COL1A1 COPA COPB1 COPB2 COPG2 COPS5 COPZ1 CORO1C COX5B CPNE1 CPSF6 CPSF7 CPT1A
CSDE1 CSE1L CSK CSNK1A1 CSNK1A1L CSNK2A1 CSNK2B CST4 CTNNB1 CTNND1 CTPS1 CTR9 CTSD CTSH CUL1 CUL2 CUL3 CUL4A CUL4B CUL5 CWC22 CYCS CYFIP1 CYTH1 CYTH2
CYTH3 DARS1 DAZAP1 DBN1 DDB1 DDB2 DDOST DDX1 DDX17 DDX18 DDX21 DDX39B DDX3X DDX42 DDX47 DDX5 DDX50 DDX6 DECR1 DES DHRS2 DHX15 DHX16 DHX30 DHX9
DIABLO DIAPH1 DIMT1 DIS3L2 DNAJA2 DNAJC7 DNAJC9 DNM2 DNMT1 DOCK1 DOCK5 DRG1 DSC1 DSTN DTYMK DUS3L DUSP23 DYNC1H1 DYNC1I2 DYNC1LI1 DYNC1LI2 DYNLL2 EBNA1BP2 ECPAS EDC4
EED EEF1A1 EEF1A2 EEF1B2 EEF1D EEF1E1 EEF2 EFTUD2 EHD1 EHD4 EIF2A EIF2S1 EIF2S3 EIF3A EIF3B EIF3C EIF3D EIF3E EIF3I EIF3K EIF3L EIF3M EIF4A1 EIF4A2 EIF4A3
EIF4E EIF4G1 EIF4G2 EIF4H EIF5B EIF6 ELAVL1 EMD EMG1 EML4 ENO1 EPB41 EPB41L2 EPCAM EPN1 EPRS1 EPS15 EPS15L1 ERAP1 ERCC4 ERI1 ERLIN1 ESD ESS2 ESYT1
ETF1 ETFA ETHE1 EXOSC10 EXOSC2 EXOSC3 EXOSC6 EZR FANCI FAR2 FARSB FASN FBL FDFT1 FEN1 FERMT3 FIP1L1 FIS1 FKBP4 FLNA FLNB FLNC FLOT1 FLYWCH1 FMNL1
FNTA FOXK1 FOXO3 FSCN1 FUBP1 FUBP3 FUS FYTTD1 G3BP1 G6PD GALK1 GANAB GAPDH GART GATAD2A GATAD2B GBE1 GCN1 GET3 GET4 GFAP GIPC1 GLRX3 GMPS GNAI2
GNAI3 GNB1 GNB1L GNL3 GNL3L GNPAT GOLGA7 GP1BB GRB2 GRWD1 GSTK1 GSTP1 GTF2B GTPBP1 GTPBP4 GTSE1 H1-0 H1-10 H1-2 H1-3 H1-4 H1-5 H2AC20 H2AC25 H2AC4
H2AX H2BC11 H2BC12 H2BC13 H2BC21 H2BC3 H2BC5 H2BC7 H3-3A H3-4 H3C2 H4C6 HADHA HADHB HARS1 HBA2 HBE1 HBG1 HBG2 HBZ HDAC1 HDAC2 HDGF HEATR1 HEY1
HIKESHI HIP1 HIP1R HK1 HK2 HLA-A HLA-B HLA-H HMGA1 HMGA2 HMGB1 HMGB2 HMGB3 HMMR HNRNPA0 HNRNPA1 HNRNPA2B1 HNRNPA3 HNRNPAB HNRNPC HNRNPD HNRNPDL HNRNPF HNRNPH1 HNRNPH3
HNRNPK HNRNPL HNRNPM HNRNPR HNRNPU HNRNPUL2 HOXA9 HOXB9 HOXC8 HOXC9 HP1BP3 HSD17B10 HSD17B4 HSDL2 HSP90AA1 HSP90AB1 HSPA1B HSPA5 HSPA8 HSPA9 HSPB1 HSPD1 HSPE1 IARS1 IER3IP1
IFIT5 IGF2BP1 IGF2BP2 IGF2R IGHG1 ILF2 ILF3 IMMT IMPDH2 INPPL1 INTS10 INTS12 INTS13 INTS14 INTS15 IPO5 IPO7 IQGAP1 IQGAP2 IRF2BPL IST1 ITGA2 ITGA3 ITGA4 ITGA5
ITGA6 ITGB1 ITGB4 ITSN2 KARS1 KHSRP KIDINS220 KIF2A KIF2C KIF5A KIF5B KIFC1 KLF16 KPNA2 KPNB1 KRAS KRT1 KRT10 KRT16 KRT18 KRT19 KRT2 KRT6A KRT77 KRT8
KRT9 LARP1 LARS1 LBR LCK LDB1 LDHA LDHB LENG1 LEO1 LGALS1 LGALS3 LGALS4 LIG3 LIMS1 LLGL2 LMNA LMNB1 LONP1 LRPPRC LRRC57 LRRC59 LRRFIP1 LSM14A LSM14B
LSM2 LSM3 LYL1 LYPLA1 LYPLA2 LYZ MACF1 MACROD1 MACROH2A1 MAGED2 MAP4 MAP7D2 MAPK1 MAPRE1 MARCKS MARCKSL1 MARK2 MARS1 MATR3 MAZ MBD3 MBNL1 MCC MCM2 MCM3
MCM4 MCM5 MCM6 MCM7 MDH2 MDN1 MED30 MED8 MEMO1 METTL17 MGME1 MGMT MIF MKI67 MME MMS22L MORF4L2 MPG MRPL19 MRPL43 MRPS2 MRPS23 MRPS9 MRTFA MRTO4
MSANTD4 MSH2 MSH3 MSH6 MSI2 MSN MSX1 MTHFD1 MTREX MX1 MYBBP1A MYCBP MYH10 MYH14 MYH2 MYH4 MYH9 MYL12A MYL12B MYL4 MYL6 MYL6B MYO18A MYO1D MYO1E
MZT2B NAA15 NAA38 NACA NAE1 NAP1L4 NAPA NAT10 NCOR1 NCSTN NDUFA2 NDUFS1 NDUFS3 NEDD8 NEFM NEK9 NELL1 NIPSNAP1 NIPSNAP2 NONO NOP2 NPM1 NQO1 NSDHL NSF
NSUN2 NTPCR NUCLEOLIN NUDC NUDT21 NUDT4 NUP155 NUP188 NUP205 NUP210 NUP214 NUP50 NUP93 PA2G4 PABPC1 PABPC4 PABPN1 PAF1 PAFAH1B3 PAICS PARP1 PBDC1 PBRM1 PCBP1 PCBP2
PCM1 PCMT1 PCNA PDCD10 PDCD6 PDCD6IP PDCD7 PDHA1 PDS5A PDZD8 PES1 PFDN2 PFKL PFKM PFKP PFN1 PGAM1 PGAM5 PGK1 PHACTR4 PHB1 PHB2 PHF5A PHGDH PHLDB1
PI4KA PIAS1 PIAS2 PICALM PIGS PIK3R2 PIN1 PIP PITPNB PKM PKN2 PLA2G4A PLAA PLEC PLEK2 PLLP PLOD1 PLS1 PLS3 PLXNB2 PMVK PNKP PNN PNP POLB
POLDIP3 POLG POLR1A POLR1B POLR1C POLR1D POLR1E POLR1G POLR2A POLR2E POLR2H POLR2L POLR3A POLR3B POLR3C POLR3D POLR3E POLR3F POLRMT POTEE PPA1 PPIA PPID PPIH PPIL1
PPP1CA PPP1CB PPP2CA PPP2R1A PPT1 PRC1 PRDX1 PRDX2 PRDX3 PRDX6 PRKAR1A PRKDC PRMT1 PRMT5 PRPF19 PRPF3 PRPF31 PRPF6 PRPF8 PRRC1 PRRC2C PSIP1 PSMA1 PSMA3 PSMA4
PSMA5 PSMA6 PSMA7 PSMB1 PSMB2 PSMB6 PSMC5 PSMC6 PSMD11 PSMD12 PSMD13 PSMD2 PSMD3 PSMD9 PSME3 PTBP1 PTBP3 PTGES2 PTGES3 PTGFRN PTPN11 PTPN23 PTPN9 PUM1 PWP2
PYCR1 PYCR2 QARS QKI RAB10 RAB11A RAB1A RAB21 RAB23 RAB35 RAB5A RAB5B RAB5C RAB6A RAB7A RAB8A RAB8B RABAC1 RABL6 RAC1 RAC2 RAC3 RACK1 RAE1 RALA
RALB RALY RAN RANBP1 RANGAP1 RAP1B RAP2B RARS1 RAVER1 RBBP4 RBFOX2 RBM10 RBM14 RBM3 RBM39 RBM4 RBMX RCBTB1 RCC1 RCC2 RDX RECQL REPS1 RER1 RFC1
RFC2 RFC3 RFC4 RFC5 RHEB RHOC RHOG RNASEH1 RNF168 RNF169 RNF2 RNF4 RNMT RNPC3 ROBO2 RPA1 RPL10 RPL10A RPL11 RPL12 RPL13 RPL13A RPL14 RPL15 RPL17
RPL18 RPL18A RPL19 RPL21 RPL22 RPL23 RPL23A RPL24 RPL26 RPL27 RPL27A RPL28 RPL29 RPL3 RPL30 RPL31 RPL32 RPL34 RPL35 RPL35A RPL36 RPL38 RPL4 RPL5 RPL6
RPL7 RPL7A RPL8 RPLP0 RPLP1 RPN1 RPN2 RPRD1A RPRD1B RPS10 RPS11 RPS12 RPS13 RPS14 RPS15A RPS16 RPS18 RPS19 RPS19BP1 RPS2 RPS20 RPS21 RPS23 RPS24 RPS25
RPS26 RPS27 RPS28 RPS3 RPS3A RPS4X RPS4Y1 RPS5 RPS6 RPS7 RPS8 RPS9 RPSA RRAS RRP1B RSF1 RSL1D1 RTF1 RTRAF RUNX1 RUNX1T1 RUVBL1 RUVBL2 S100A7 S100A8
S100A9 SACK1D SAFB SAMHD1 SAP18 SAP30 SAR1A SAR1B SARNP SARS1 SART3 SBNO1 SCAP SCCPDH SCN1A SCP2 SCRIB SDCBP SDHA SDHB SEC16A SEC22B SEC24B SEC24C SEC31A
SEC61B SEPTIN11 SEPTIN2 SEPTIN7 SEPTIN9 SERPINE1 SERPINH1 SF1 SF3A3 SF3B1 SF3B3 SF3B5 SFPQ SFXN1 SGPL1 SIN3A SKA3 SKIL SLC25A1 SLC25A24 SLC25A3 SLC25A5 SLC2A1 SLC3A2 SLIRP
SLK SMAD2 SMAD4 SMARCA2 SMARCA4 SMARCA5 SMARCAD1 SMARCAL1 SMARCB1 SMARCE1 SMC3 SMCHD1 SNAP29 SNAPIN SND1 SNRNP200 SNRNP35 SNRNP70 SNRPA SNRPA1 SNRPD1 SNRPD2 SNRPD3 SNRPE SNRPF
SNU13 SNX2 SNX3 SNX5 SORBS1 SPI1 SPTAN1 SPTBN1 SQOR SREK1 SRF SRI SRM SRP14 SRP19 SRP54 SRP68 SRP72 SRP9 SRPK1 SRPK3 SRSF1 SRSF10 SRSF2 SRSF3
SRSF4 SRSF5 SRSF6 SRSF7 SRSF9 SSB SSBP1 SSBP2 SSBP3 SSBP4 SSR1 STARD10 STAT5B STAU1 STIP1 STMN1 STOM STON2 STRAP STX3 STX7 STXBP5 SUB1 SUGT1 SUMO1
SUMO2 SUMO3 SUPT16H SYK SYNCRIP SYNE1 TAF15 TAGLN2 TAL1 TALDO1 TARDBP TARS1 TBC1D15 TBC1D4 TCERG1 TCF12 TCF4 TCP1 TDP1 TERF2 TF TFAM TFCP2 TFRC THAP11
THOC2 THRAP3 TIA1 TIAL1 TIMM44 TLN1 TMED10 TMEM109 TMEM33 TMOD2 TMOD3 TMPO TNPO1 TNPO2 TNRC6C TOMM34 TONSL TOP1 TOP2A TOPBP1 TP53 TPD52 TPD52L2 TPM3 TPR
TRA2B TRAP1 TRAPPC3 TRIM28 TRIM33 TRIP11 TRMT6 TRMT61A TSPAN8 TSR1 TTC39B TTC9C TTLL12 TUBA1A TUBA1C TUBB TUBB4B TUBB6 TUFM TXN TYMS U2AF1 U2AF2 UBA2 UBA5
UBA52 UBAP2L UBB UBC UBE2M UBE2N UBE2NL UBL5 UBR4 UCK2 UPF1 UPF2 UTP18 VAMP8 VAPA VARS1 VASP VAT1 VCAM1 VCL VCP VDAC1 VDAC2 VDAC3 VIM
VPS35 VPS4B VPS51 VSNL1 VTA1 WASF2 WASHC2C WASHC3 WASHC4 WDR36 WDR41 WDR48 WDR5 XPO1 XPO5 XPO7 XRCC1 XRCC5 XRCC6 YAF2 YARS1 YBX1 YEATS4 YES1 YIPF1
YKT6 YTHDF2 YWHAB YWHAE YWHAG YWHAH YWHAZ ZBTB33 ZC3H11A ZC3H15 ZC3HAV1 ZMAT5 ZNF768 ZNF787 ZNHIT6 ZRANB2 ZYX

Link: http://www.ncbi.nlm.nih.gov/gene/6749
